Organism: Mus musculus
Source: Alliance of Genome Resources disease annotations
Evidence codes: IEA electronic annotation

Associated genes (1):
- Tex11 (testis expressed gene 11): implicated via orthology, IEA based on TEX11 (Hsa)

Disease: X-linked spermatogenic failure 2
A spermatogenic failure that is characterized by meiotic arrest of spermatocytes and mixed testicular atrophy that has material basis in X-linked inheritance of mutation in the TEX11 gene on chromosome Xq13.
Identifier: DOID:0070185
Synonyms: male infertility from defect in meiosis; SPGFX2; TEX11-RELATED CONDITION
Parent terms: is a X-linked recessive disease; is a spermatogenic failure; is a azoospermia
